GRIK4
Homo sapiens, miEAA, miRTarBase mature

microRNAs (19):
hsa-miR-3686, hsa-miR-4652-3p, hsa-miR-590-3p, hsa-miR-670-5p, hsa-miR-548am-3p, hsa-miR-548ae-3p, hsa-miR-335-5p, hsa-miR-5582-3p, hsa-miR-4511, hsa-miR-4775, hsa-miR-548ah-3p, hsa-miR-548aq-3p, hsa-miR-196a-5p, hsa-miR-548j-3p, hsa-miR-548aj-3p, hsa-miR-4743-3p, hsa-miR-548x-3p, hsa-miR-548b-3p, hsa-miR-339-5p
